Organism: Danio rerio
Source: Alliance of Genome Resources disease annotations
Evidence codes: IEA electronic annotation

Associated genes (2):
- ctsk (cathepsin K): implicated via orthology, IEA based on CTSK (Hsa)
- igf1 (insulin like growth factor 1): marker via orthology, IEA based on IGF1 (Hsa)

Disease: pycnodysostosis
An osteochondrodysplasia that has material basis in a mutation in the CTSK gene which results in dwarfism, brittle bones, osteopetrosis, shortening of the distal phalanges.
Identifier: DOID:0080038
Synonyms: CTSK-RELATED DISORDERS; PKND; PYCD; pycnodysostoses; pyknodysostoses; pyknodysostosis
Parent terms: is a autosomal recessive disease; is a osteochondrodysplasia; is a lysosomal storage disease
